DDX54 (Homo sapiens): relations recorded in curated interaction databases

DDX54 interacts with ABT1 (BioGRID) [PMID 33961781]; ACAD9 (BioGRID) [PMID 32877691]; ACE2 (BioGRID) [PMID 36057605]; ADARB1 (BioGRID) [PMID 33961781]; ANLN (BioGRID) [PMID 31586073]; ANOS1 (BioGRID) [PMID 33961781]; APEX1 (BioGRID) [PMID 34079125]; APOBEC3C (BioGRID) [PMID 33961781]; APP (BioGRID) [PMID 21244100, 21832049]; ARF6 (BioGRID) [PMID 34079125]; ATG16L1 (BioGRID) [PMID 30196744]; AUH (BioGRID) [PMID 32877691]; AURKA (IntAct/BioGRID) [PMID 32707033]; AURKAIP1 (IntAct/BioGRID) [PMID 29568061]; AURKB (IntAct/BioGRID) [PMID 29568061, 32707033]; AXL (IntAct/BioGRID) [PMID 35384245]; BCR (IntAct/BioGRID) [PMID 32707033]; BET1 (IntAct/BioGRID) [PMID 29568061]; BIRC3 (BioGRID) [PMID 30948266]; BMP4 (BioGRID) [PMID 27684187]; BRCA1 (BioGRID) [PMID 25184681]; BRD7 (BioGRID) [PMID 30940648]; C1QBP (BioGRID) [PMID 32877691, 33961781]; CACTIN (BioGRID) [PMID 33961781]; CANX (IntAct/BioGRID) [PMID 29568061].
DDX54 interacts with CASK (BioGRID) [PMID 30217970]; CBX6 (BioGRID) [PMID 33961781]; CBX8 (IntAct/BioGRID) [PMID 26496610]; CCNF (BioGRID) [PMID 33729478]; CDC14A (BioGRID) [PMID 28675297]; CDC42 (BioGRID) [PMID 31871319]; CDK13 (BioGRID) [PMID 33961781]; CDKL2 (IntAct/BioGRID) [PMID 32707033]; CENPA (BioGRID) [PMID 34079125]; CENPJ (IntAct/BioGRID) [PMID 26638075]; CFTR (IntAct) [PMID 36012204]; CHCHD2 (BioGRID) [PMID 33961781]; CHD3 (BioGRID) [PMID 28977666]; CHD4 (BioGRID) [PMID 28977666]; CKAP4 (BioGRID) [PMID 34079125]; CLEC16A (BioGRID) [PMID 36538041]; CLPP (BioGRID) [PMID 32628020]; CLPX (BioGRID) [PMID 33961781]; CLTCL1 (BioGRID) [PMID 33961781]; CNTROB (IntAct/BioGRID) [PMID 26638075]; COIL (BioGRID) [PMID 34079125]; COX8A (BioGRID) [PMID 34079125]; CRNN (BioGRID) [PMID 33961781]; CSNK2A1 (IntAct/BioGRID) [PMID 22113938, 27705803, 32707033]; CSNK2A2 (IntAct/BioGRID) [PMID 26186194, 27705803, 32707033].
DDX54 interacts with CSNK2B (BioGRID) [PMID 33961781, 35271311]; CUL3 (BioGRID) [PMID 35563538]; DCPS (BioGRID) [PMID 29478914]; DDRGK1 (BioGRID) [PMID 32807901]; DDX10 (BioGRID) [PMID 26344197]; DDX21 (BioGRID) [PMID 33961781]; DDX23 (BioGRID) [PMID 34079125]; DDX50 (BioGRID) [PMID 33961781]; DGCR8 (IntAct/BioGRID) [PMID 28514442, 33961781]; DHX40 (BioGRID) [PMID 34079125]; DHX57 (BioGRID) [PMID 33961781]; DNAJC1 (BioGRID) [PMID 33957083]; DNAJC25 (BioGRID) [PMID 33957083]; DOT1L (BioGRID) [PMID 35850772]; DPP4 (BioGRID) [PMID 34709727]; DRG1 (BioGRID) [PMID 35271311]; DVL3 (BioGRID) [PMID 32296183]; DYNLT1 (BioGRID) [PMID 30217970]; EFTUD2 (BioGRID) [PMID 28515276]; EIF2AK2 (IntAct/BioGRID) [PMID 32707033]; EIF2B1 (BioGRID) [PMID 33961781]; EIF6 (BioGRID) [PMID 34079125]; EP300 (BioGRID) [PMID 33742100]; EPHA10 (IntAct/BioGRID) [PMID 35384245]; EPHB4 (IntAct/BioGRID) [PMID 35384245].
DDX54 interacts with ESR1 (IntAct/BioGRID/HPRD) [PMID 12466272, 21182205]; ESR2 (BioGRID/HPRD) [PMID 12466272]; FAF1 (BioGRID) [PMID 33961781]; FAM83H (IntAct/BioGRID) [PMID 26496610]; FBL (IntAct/BioGRID) [PMID 29568061]; FGF3 (IntAct/BioGRID) [PMID 28514442, 33961781]; FGF8 (IntAct/BioGRID) [PMID 28514442, 33961781]; FGFBP1 (BioGRID) [PMID 33961781]; FGFR3 (IntAct/BioGRID) [PMID 35384245]; FLT1 (IntAct/BioGRID) [PMID 35384245]; FLT3 (IntAct/BioGRID) [PMID 35384245]; FLT4 (IntAct/BioGRID) [PMID 35384245]; FXR2 (BioGRID) [PMID 29395067]; FZR1 (BioGRID) [PMID 33306668]; GATD3 (BioGRID) [PMID 32877691]; GOLGA2 (IntAct/BioGRID) [PMID 29568061]; GRPEL2 (BioGRID) [PMID 33961781]; GSK3A (BioGRID) [PMID 27684187]; H1-2 (BioGRID) [PMID 33961781]; H1-4 (BioGRID) [PMID 33961781]; H1-6 (IntAct/BioGRID) [PMID 28514442, 33961781]; H2AB2 (BioGRID) [PMID 33961781]; H2AB3 (BioGRID) [PMID 33961781]; H2AC11 (BioGRID) [PMID 33961781]; H2AC13 (BioGRID) [PMID 33961781].
DDX54 interacts with H2AC15 (BioGRID) [PMID 33961781]; H2AC16 (BioGRID) [PMID 33961781]; H2AC17 (BioGRID) [PMID 33961781]; H2AC4 (BioGRID) [PMID 27248496]; H2AC8 (BioGRID) [PMID 27248496]; H3C1 (IntAct/BioGRID) [PMID 29568061, 36089195]; H3C10 (IntAct/BioGRID) [PMID 29568061, 36089195]; H3C11 (IntAct/BioGRID) [PMID 29568061, 36089195]; H3C12 (IntAct/BioGRID) [PMID 29568061, 36089195]; H3C2 (IntAct/BioGRID) [PMID 29568061, 36089195]; H3C3 (IntAct/BioGRID) [PMID 29568061, 36089195]; H3C4 (IntAct/BioGRID) [PMID 29568061, 36089195]; H3C6 (IntAct/BioGRID) [PMID 29568061, 36089195]; H3C7 (IntAct/BioGRID) [PMID 29568061, 36089195]; H3C8 (IntAct/BioGRID) [PMID 29568061, 36089195]; H4C1 (BioGRID) [PMID 30804502]; H4C11 (BioGRID) [PMID 30804502]; H4C12 (BioGRID) [PMID 30804502]; H4C13 (BioGRID) [PMID 30804502]; H4C14 (BioGRID) [PMID 30804502]; H4C15 (BioGRID) [PMID 30804502]; H4C16 (BioGRID) [PMID 30804502]; H4C2 (BioGRID) [PMID 30804502]; H4C3 (BioGRID) [PMID 30804502]; H4C4 (BioGRID) [PMID 30804502].
DDX54 interacts with H4C5 (BioGRID) [PMID 30804502]; H4C6 (BioGRID) [PMID 30804502]; H4C8 (BioGRID) [PMID 30804502]; H4C9 (BioGRID) [PMID 30804502]; HBP1 (BioGRID) [PMID 29911972]; HIBCH (BioGRID) [PMID 33961781]; HIPK1 (BioGRID) [PMID 23602568]; HMGCS1 (BioGRID) [PMID 19953087]; HNF4A (BIND) [PMID 14988562]; HNRNPH1 (BioGRID) [PMID 26760575]; HNRNPU (IntAct/BioGRID) [PMID 26496610]; IFI16 (IntAct/BioGRID) [PMID 25665578, 25693804, 31665637]; IL17B (BioGRID) [PMID 33961781]; ILF3 (BioGRID) [PMID 33961781]; ISG15 (BioGRID) [PMID 33024031]; JUN (IntAct) [PMID 25609649]; KDR (IntAct/BioGRID) [PMID 35384245]; KIF14 (BioGRID) [PMID 31586073]; KLF12 (IntAct/BioGRID) [PMID 35140242]; KRR1 (BioGRID) [PMID 33961781]; LARP7 (BioGRID) [PMID 26725010, 33961781]; LBR (BioGRID) [PMID 33961781]; LCK (BioGRID) [PMID 34079125]; LIN28A (IntAct/BioGRID) [PMID 33961781, 34816099]; LMNA (IntAct/BioGRID) [PMID 29568061].
DDX54 interacts with LMNB1 (BioGRID) [PMID 34079125]; LMTK3 (IntAct/BioGRID) [PMID 35384245]; LRRK2 (IntAct) [PMID 31046837]; LSM14B (BioGRID) [PMID 33961781]; LTK (IntAct/BioGRID) [PMID 35384245]; LUC7L (BioGRID) [PMID 33961781]; LYAR (IntAct/BioGRID) [PMID 17353931, 33961781]; MAGEB2 (BioGRID) [PMID 33961781]; MAGED2 (BioGRID) [PMID 33961781]; MALAT1 (BioGRID) [PMID 28973437]; MAP3K14 (IntAct/BioGRID) [PMID 32707033]; MAST1 (IntAct/BioGRID) [PMID 32707033]; MBP (BioGRID) [PMID 23239230]; MDH2 (BioGRID) [PMID 32877691]; MECP2 (IntAct/BioGRID) [PMID 28514442, 33961781]; MEN1 (BioGRID) [PMID 35850772]; METTL17 (BioGRID) [PMID 32877691]; MGME1 (BioGRID) [PMID 33961781]; MKI67 (IntAct/BioGRID) [PMID 26949251]; MNDA (IntAct/BioGRID) [PMID 25665578]; MRM3 (BioGRID) [PMID 33961781]; MRPL11 (BioGRID) [PMID 32877691]; MRPL2 (BioGRID) [PMID 33961781]; MRPL58 (BioGRID) [PMID 32877691]; MRPS12 (BioGRID) [PMID 32877691].
DDX54 interacts with MRPS17 (BioGRID) [PMID 33961781]; MRPS25 (BioGRID) [PMID 33961781]; MRRF (BioGRID) [PMID 32877691]; MTDH (IntAct/BioGRID) [PMID 34591612]; MTRES1 (BioGRID) [PMID 32877691]; MTRFR (BioGRID) [PMID 32877691]; MYBBP1A (BioGRID) [PMID 33961781]; MYC (BioGRID) [PMID 29467282, 35013218, 36424410]; MYCN (BioGRID) [PMID 35013218]; MYO1F (BioGRID) [PMID 33961781]; MYO3B (IntAct/BioGRID) [PMID 32707033]; NCBP3 (IntAct) [PMID 26382858]; NEDD4 (BioGRID) [PMID 19953087]; NEDD4L (BioGRID) [PMID 19953087]; NEIL1 (BioGRID) [PMID 33961781]; NIFK (IntAct/BioGRID) [PMID 26186194, 28514442, 33961781, 34079125]; NOC2L (BioGRID) [PMID 26344197]; NOL12 (IntAct/BioGRID) [PMID 26186194, 28514442, 33961781]; NOP16 (BioGRID) [PMID 33961781]; NOP2 (BioGRID) [PMID 33961781]; NOP53 (IntAct/BioGRID) [PMID 28514442, 33961781]; NOP56 (IntAct/BioGRID) [PMID 26496610, 34079125]; NPM1 (BioGRID) [PMID 26186194, 33961781, 35271311]; NPM3 (BioGRID) [PMID 33961781]; NR2C2 (BioGRID) [PMID 30463901].
DDX54 interacts with NR3C1 (BioGRID/HPRD) [PMID 12466272]; NUP155 (BioGRID) [PMID 34079125]; OASL (IntAct/BioGRID) [PMID 30833792, 33961781]; OBSL1 (BioGRID) [PMID 24711643, 31343991]; OTUB1 (BioGRID) [PMID 18954305]; PABPC5 (BioGRID) [PMID 33961781]; PANX1 (BioGRID) [PMID 34079125]; PARP1 (BioGRID) [PMID 34079125]; PDCD11 (BioGRID) [PMID 33961781]; PDGFB (IntAct/BioGRID) [PMID 28514442, 33961781]; PGR (BioGRID/HPRD) [PMID 12466272]; PHF10 (BioGRID) [PMID 33961781]; PJA1 (BioGRID) [PMID 21461837]; PLEKHA4 (BioGRID) [PMID 31091453]; POLR1E (BioGRID) [PMID 34079125]; POLR1G (BioGRID) [PMID 34079125]; POLR2G (IntAct/BioGRID) [PMID 21988832]; PPAN (IntAct/BioGRID) [PMID 28514442]; PPIE (BioGRID) [PMID 27684187]; PRC1 (BioGRID) [PMID 31586073]; PRKN (BioGRID) [PMID 35509820]; PRKRA (BioGRID) [PMID 33961781]; PRRC2A (BioGRID) [PMID 33961781]; PSKH1 (IntAct/BioGRID) [PMID 32707033]; PTPN1 (BioGRID) [PMID 32877691].
DDX54 interacts with PTPN11 (IntAct) [PMID 35384245]; PTPN21 (BioGRID) [PMID 28675297]; PTPN6 (BioGRID) [PMID 28675297]; PTPRD (IntAct/BioGRID) [PMID 22305495]; PURG (BioGRID) [PMID 33961781]; RAB35 (BioGRID) [PMID 34079125]; RAB5A (IntAct/BioGRID) [PMID 29568061]; RAB7A (BioGRID) [PMID 34432599]; RAB9A (IntAct/BioGRID) [PMID 29568061, 34079125]; RAC2 (BioGRID) [PMID 31871319]; RACK1 (BioGRID) [PMID 35271311]; RAD18 (BioGRID) [PMID 31076518]; RANBP9 (BioGRID) [PMID 35833506]; RARA (BioGRID) [PMID 26186194, 33961781, 35271311]; RBM19 (BioGRID) [PMID 33961781]; RBM23 (BioGRID) [PMID 33961781]; RBM26 (BioGRID) [PMID 33961781]; RBM27 (BioGRID) [PMID 33961781]; RBM34 (IntAct/BioGRID) [PMID 28514442, 33961781]; RBM4 (IntAct/BioGRID) [PMID 28514442, 33961781]; RBM4B (BioGRID) [PMID 33961781]; RC3H1 (BioGRID) [PMID 30209976]; RC3H2 (BioGRID) [PMID 30209976]; REST (BioGRID) [PMID 27976729]; RHOA (BioGRID) [PMID 31871319].
DDX54 interacts with RHOC (BioGRID) [PMID 31871319]; RHOF (BioGRID) [PMID 31871319]; RHOG (BioGRID) [PMID 31871319]; RIGI (BioGRID) [PMID 32513696]; RIOK1 (BioGRID) [PMID 21081503]; RIOX2 (BioGRID) [PMID 33961781]; RIPK4 (IntAct/BioGRID) [PMID 26972000]; RNASEH1 (BioGRID) [PMID 33961781]; RNF113A (BioGRID) [PMID 35819319]; RNF151 (BioGRID) [PMID 33961781]; RNF220 (BioGRID) [PMID 33961781]; RPGRIP1L (IntAct/BioGRID) [PMID 26638075]; RPL10 (IntAct/BioGRID) [PMID 26496610]; RPL10A (BioGRID) [PMID 33961781]; RPL11 (BioGRID) [PMID 33961781]; RPL13 (BioGRID) [PMID 33961781]; RPL13A (BioGRID) [PMID 33961781]; RPL14 (IntAct/BioGRID) [PMID 26186194, 28514442, 33961781]; RPL15 (BioGRID) [PMID 33961781]; RPL17 (BioGRID) [PMID 33961781]; RPL18 (IntAct/BioGRID) [PMID 28514442, 33961781]; RPL18A (IntAct/BioGRID) [PMID 28514442, 33961781]; RPL19 (BioGRID) [PMID 33961781]; RPL28 (BioGRID) [PMID 33961781]; RPL3 (BioGRID) [PMID 33961781].
DDX54 interacts with RPL30 (BioGRID) [PMID 33961781]; RPL31 (BioGRID) [PMID 34079125]; RPL35 (BioGRID) [PMID 33961781]; RPL36 (BioGRID) [PMID 33961781]; RPL4 (BioGRID) [PMID 33961781]; RPL7A (BioGRID) [PMID 33961781]; RPL8 (BioGRID) [PMID 33961781]; RPLP0 (BioGRID) [PMID 33961781]; RPN1 (BioGRID) [PMID 34079125]; RPN2 (BioGRID) [PMID 34079125]; RPS10 (BioGRID) [PMID 33961781]; RPS14 (IntAct/BioGRID) [PMID 28514442]; RPS19 (BioGRID) [PMID 33961781]; RPS23 (IntAct/BioGRID) [PMID 30021884]; RPS24 (BioGRID) [PMID 34079125]; RPS6 (IntAct/BioGRID) [PMID 29568061, 33961781]; RPS8 (BioGRID) [PMID 33961781]; RPS9 (BioGRID) [PMID 33961781]; RRP15 (BioGRID) [PMID 26344197]; RRP1B (IntAct) [PMID 20926688]; RRP8 (IntAct/BioGRID) [PMID 28514442, 33961781]; SCARB2 (IntAct/BioGRID) [PMID 30833792]; SCARNA22 (BioGRID) [PMID 22751105]; SCYL3 (IntAct/BioGRID) [PMID 32707033]; SEC63 (BioGRID) [PMID 33957083].
DDX54 interacts with SEMA4A (IntAct/BioGRID) [PMID 21988832]; SIRT6 (BioGRID) [PMID 34244565]; SIRT7 (BioGRID) [PMID 22586326]; SLFN11 (BioGRID) [PMID 33536335]; SLX9 (BioGRID) [PMID 34780483]; SMURF1 (BioGRID) [PMID 20804422]; SNIP1 (BioGRID) [PMID 30404004]; SNRNP70 (BioGRID) [PMID 29802200]; SPICE1 (IntAct/BioGRID) [PMID 26638075]; SRP19 (BioGRID) [PMID 35271311]; SRP68 (BioGRID) [PMID 35271311]; SRP72 (BioGRID) [PMID 26344197]; SRP9 (BioGRID) [PMID 35271311]; SRPK1 (IntAct/BioGRID) [PMID 32707033]; SRPK2 (IntAct/BioGRID) [PMID 32707033]; SRPK3 (IntAct/BioGRID) [PMID 23602568, 32707033]; SRSF1 (BioGRID) [PMID 33961781]; SRSF4 (BioGRID) [PMID 33961781]; SRSF5 (BioGRID) [PMID 33961781]; SRSF6 (BioGRID) [PMID 33961781]; SSB (BioGRID) [PMID 26344197]; SSR1 (BioGRID) [PMID 34079125]; ST7 (BioGRID) [PMID 29395067]; STING1 (IntAct) [PMID 29251827]; SUPV3L1 (BioGRID) [PMID 33961781].
DDX54 interacts with SURF6 (BioGRID) [PMID 33961781]; SYK (IntAct/BioGRID) [PMID 32707033]; SYNCRIP (IntAct/BioGRID) [PMID 28514442, 33961781]; TAF1 (BIND) [PMID 12808131]; TCTN3 (IntAct/BioGRID) [PMID 26638075]; TEK (IntAct/BioGRID) [PMID 35384245]; TFAM (BioGRID) [PMID 32877691]; TFRC (BioGRID) [PMID 34709727]; TGOLN2 (IntAct/BioGRID) [PMID 29568061]; TLX2 (IntAct/BioGRID) [PMID 35140242]; TMED9 (IntAct/BioGRID) [PMID 21988832]; TMEM17 (IntAct/BioGRID) [PMID 26638075]; TMEM67 (IntAct/BioGRID) [PMID 26638075]; TMT1A (BioGRID) [PMID 34079125]; TP53 (BioGRID) [PMID 32807901]; TP53RK (IntAct/BioGRID) [PMID 32707033]; TPT1 (BioGRID) [PMID 35271311]; TPTE (IntAct/BioGRID) [PMID 27880917]; TRIM67 (BioGRID) [PMID 36215168]; TRPM3 (BioGRID) [PMID 33961781]; TSFM (BioGRID) [PMID 32877691]; UBE2O (BioGRID) [PMID 33961781, 36273042]; UFL1 (BioGRID) [PMID 32807901]; USP7 (BioGRID) [PMID 36243803]; VCP (BioGRID) [PMID 23443559].
DDX54 interacts with WDR12 (BioGRID) [PMID 26344197]; WDR48 (IntAct/BioGRID) [PMID 24981860]; WDR5 (BioGRID) [PMID 33022573]; YBX1 (BioGRID) [PMID 33961781]; YWHAE (BioGRID) [PMID 16260042]; YY1AP1 (BioGRID) [PMID 33961781]; ZBTB2 (BioGRID) [PMID 33301849]; ZBTB48 (IntAct/BioGRID) [PMID 28514442]; ZC3H10 (BioGRID) [PMID 33961781]; ZC3H18 (BioGRID) [PMID 29298432]; ZC3H3 (BioGRID) [PMID 33961781]; ZFP91 (BioGRID) [PMID 33961781]; ZNF2 (IntAct/BioGRID) [PMID 28514442, 33961781]; ZNF330 (BioGRID) [PMID 34079125]; ZNF346 (BioGRID) [PMID 33961781]; ZNF394 (BioGRID) [PMID 32296183]; ZNF467 (BioGRID) [PMID 33961781]; ZNF48 (BioGRID) [PMID 33961781]; ZNF512 (IntAct/BioGRID) [PMID 28514442, 33961781]; ZNF579 (BioGRID) [PMID 33961781]; ZNF638 (BioGRID) [PMID 33961781]; ZNF668 (BioGRID) [PMID 33961781]; ZNF692 (IntAct/BioGRID) [PMID 28514442]; ZNF746 (BioGRID) [PMID 25315684]; ZRANB1 (BioGRID) [PMID 35944360].